down regulated in snc, upreg vta
Homo sapiens, Enrichr library Enrichr Users Contributed Lists 2020

Set type: gene lists contributed by users
Resource: https://maayanlab.cloud/Enrichr

Genes (41):
- ABCC2 (ATP binding cassette subfamily C member 2)
- ACADSB (acyl-CoA dehydrogenase short/branched chain)
- ACAP1 (ArfGAP with coiled-coil, ankyrin repeat and PH domains 1)
- ADGRL3 (adhesion G protein-coupled receptor L3)
- AHR (aryl hydrocarbon receptor)
- APOB (apolipoprotein B)
- BAAT (bile acid-CoA:amino acid N-acyltransferase)
- BCL2L11 (BCL2 like 11)
- C8B (complement C8 beta chain)
- CCR3 (C-C motif chemokine receptor 3)
- CDKN1B (cyclin dependent kinase inhibitor 1B)
- CLCA4 (chloride channel accessory 4)
- DEDD (death effector domain containing)
- DUSP6 (dual specificity phosphatase 6)
- EPHX2 (epoxide hydrolase 2)
- ETFDH (electron transfer flavoprotein dehydrogenase)
- GAPDH (glyceraldehyde-3-phosphate dehydrogenase)
- GHR (growth hormone receptor)
- GJA1 (gap junction protein alpha 1)
- GRIN3A (glutamate ionotropic receptor NMDA type subunit 3A)
- HSPA5 (heat shock protein family A (Hsp70) member 5)
- KIF13A (kinesin family member 13A)
- LIN7A (lin-7 cell polarity scaffold A)
- MAP2 (microtubule associated protein 2)
- MARCKS (myristoylated alanine rich protein kinase C substrate)
- NPPA (natriuretic peptide A)
- PDAP1 (PDGFA associated protein 1)
- PIGR (polymeric immunoglobulin receptor)
- POLR2F (RNA polymerase II, I and III subunit F)
- PTPRD (protein tyrosine phosphatase receptor type D)
- RORB (RAR related orphan receptor B)
- S100B (S100 calcium binding protein B)
- SCN3A (sodium voltage-gated channel alpha subunit 3)
- SCN7A (sodium voltage-gated channel alpha subunit 7)
- SEC22A (SEC22 homolog A, vesicle trafficking protein)
- SMARCA2 (SWI/SNF related BAF chromatin remodeling complex subunit ATPase 2)
- SPOCK2 (SPARC (osteonectin), cwcv and kazal like domains proteoglycan 2)
- SSR3 (signal sequence receptor subunit 3)
- SYCP3 (synaptonemal complex protein 3)
- WASL (WASP like actin nucleation promoting factor)
- ZMIZ1 (zinc finger MIZ-type containing 1)
